oxidoreductase activity, acting on NAD(P)H, oxygen as acceptor
Candida tropicalis MYA-3404, Gene Ontology annotations

Catalysis of an oxidation-reduction (redox) reaction in which NADH or NADPH acts as a hydrogen or electron donor and reduces an oxygen molecule.

Identifier: GO:0050664
Parent terms: is a oxidoreductase activity, acting on NAD(P)H
Child terms with annotated genes: superoxide-generating NAD(P)H oxidase activity (1)
Aspect: molecular function
Evidence codes: IEA electronic annotation

Genes annotated directly (1):
- CTRG_01201 (putative metalloreductase): enables, IEA

Further genes annotated to more specific terms (1):
- CFL11 (Cfl11p)
